GO term: spindle pole centrosome
Species: Rattus norvegicus
Database: Gene Ontology annotations
Description: A centrosome from which one pole of a mitotic or meiotic spindle is organized.
Identifier: GO:0031616
Parent terms: is a centrosome; part of spindle pole
Aspect: cellular component
Evidence codes: IBA biological aspect of ancestor; IDA direct assay; IEA electronic annotation; ISO sequence orthology; ISS sequence or structural similarity

Genes annotated directly (5):
- Spout1 (SPOUT domain containing methyltransferase 1): is active in, IBA | located in, ISO
- Tbccd1 (TBCC domain containing 1): is active in, IBA | located in, ISS; ISO
- Nde1 (nudE neurodevelopment protein 1): located in, ISS; IEA; ISO
- Nsfl1c (NSFL1 cofactor): located in, IDA (existence overlaps mitotic prophase; existence overlaps mitotic metaphase) PMID:23649807
- Abraxas2 (abraxas 2, BRISC complex subunit): colocalizes with, IEA | located in, ISO

Genes annotated directly: located in, ISO (9):
- Rock2 (Rho-associated coiled-coil containing protein kinase 2)
- Nubp2 (NUBP iron-sulfur cluster assembly factor 2)
- Kifc1 (kinesin family member C1)
- Tmem201 (transmembrane protein 201)
- Emd (emerin)
- Aurka (aurora kinase A)
- Dlgap5 (DLG associated protein 5)
- Bnip2 (BCL2 interacting protein 2)
- Npm1 (nucleophosmin 1)

Genes annotated directly: located in, IEA; ISO (4):
Cep250 Misp Numa1 Ubxn2b
